Organism: Homo sapiens
Source: Harmonizome dataset Reactome Pathways 2014
Set type: pathway

Genes (31):
- H2BC14 (H2B clustered histone 14)
- H2AC4 (H2A clustered histone 4)
- H2BC26 (H2B clustered histone 26)
- H2AC18 (H2A clustered histone 18)
- H2BC5 (H2B clustered histone 5)
- H2AZ1 (H2A.Z variant histone 1)
- H2BC1 (H2B clustered histone 1)
- H2BC11 (H2B clustered histone 11)
- TERF1 (telomeric repeat binding factor 1)
- H2BC17 (H2B clustered histone 17)
- H2BC4 (H2B clustered histone 4)
- ACD (ACD shelterin complex subunit and telomerase recruitment factor)
- H2BC12L (H2B clustered histone 12 like)
- H2AC14 (H2A clustered histone 14)
- H2BC15 (H2B clustered histone 15)
- TERF2 (telomeric repeat binding factor 2)
- H2AC7 (H2A clustered histone 7)
- H2AC6 (H2A clustered histone 6)
- H2BC13 (H2B clustered histone 13)
- POT1 (protection of telomeres 1)
- H2BC21 (H2B clustered histone 21)
- H3-4 (H3.4 histone, cluster member)
- H2BC9 (H2B clustered histone 9)
- H2AB1 (H2A.B variant histone 1)
- H2BC3 (H2B clustered histone 3)
- TINF2 (TERF1 interacting nuclear factor 2)
- H2AC20 (H2A clustered histone 20)
- H4C1 (H4 clustered histone 1)
- H2BC12 (H2B clustered histone 12)
- H2AX (H2A.X variant histone)
- TERF2IP (TERF2 interacting protein)

Set: Packaging Of Telomere Ends
Link: http://www.reactome.org/PathwayBrowser/#/R-HSA-171306
